Organism: Drosophila melanogaster
Source: FlyEnrichr library GO Biological Process GeneRIF Predicted zscore
Set type: genes predicted for the term from their co-expression with genes already linked to it

Genes (90):
- 18w (18 wheeler)
- alpha-Spec (alpha Spectrin)
- Ask1 (Apoptotic signal-regulating kinase 1)
- B-H1 (BarH1)
- bowl (brother of odd with entrails limited)
- Cad96Ca (Cadherin 96Ca)
- Cad99C (Cadherin 99C)
- Chc (Clathrin heavy chain)
- ci (cubitus interruptus)
- Cirl (Calcium-independent receptor for alpha-latrotoxin)
- Dad (Daughters against dpp)
- dally (division abnormally delayed)
- DCP2 (Decapping protein 2)
- Dhc64C (Dynein heavy chain 64C)
- Dlish (Dachs ligand with SH3s)
- Dll (Distal-less)
- dlp (dally-like)
- Dredd (Death related ced-3/Nedd2-like caspase)
- ds (dachsous)
- ec (echinus)
- ed (echinoid)
- Egfr (Epidermal growth factor receptor)
- emc (extra macrochaetae)
- en (engrailed)
- Eph (Eph receptor tyrosine kinase)
- Ephrin (ephrin)
- Fak (Focal adhesion kinase)
- Fas3 (Fasciclin 3)
- fj (four-jointed)
- fng (fringe)
- fra (frazzled)
- ft (fat)
- fz2 (frizzled 2)
- gbb (glass bottom boat)
- Gli (Gliotactin)
- grh (grainy head)
- Hem (HEM-protein)
- hid (head involution defective)
- ihog (interference hedgehog)
- Inx2 (Innexin 2)
- Inx3 (Innexin 3)
- Itpr (Inositol 1,4,5,-trisphosphate receptor)
- Kdm2 (Lysine demethylase 2)
- kkv (krotzkopf verkehrt)
- klar (klarsicht)
- kug (kugelei)
- mew (multiple edematous wings)
- mib1 (mind bomb 1)
- mirr (mirror)
- mth (methuselah)
- mthl5 (methuselah-like 5)
- N (Notch)
- Nipped-A (Nipped-A)
- nkd (naked cuticle)
- noc (no ocelli)
- Nrg (Neuroglian)
- ogre (optic ganglion reduced)
- pk (prickle)
- PlexA (Plexin A)
- PlexB (Plexin B)
- Psi (P-element somatic inhibitor)
- Rac2 (Rac2)
- robo2 (roundabout 2)
- rols (rolling pebbles)
- sano (serrano)
- sas (stranded at second)
- sd (scalloped)
- Ser (Serrate)
- shf (shifted)
- shg (shotgun)
- sinu (sinuous)
- Src42A (Src oncogene at 42A)
- ss (spineless)
- T48 (Transcript 48)
- tara (taranis)
- tkv (thickveins)
- TM9SF2 (Transmembrane 9 superfamily protein member 2)
- Toll-7 (Toll-7)
- Tollo (tollo)
- mTor (mechanistic Target of rapamycin)
- trn (tartan)
- ttk (tramtrack)
- tud (tudor)
- Uggt (UDP-glucose-glycoprotein glucosyltransferase)
- uif (uninflatable)
- unc-5 (unc-5)
- vari (varicose)
- wnd (wallenda)
- Wnt5 (Wnt oncogene analog 5)
- zip (zipper)

Set: lipoprotein transport (GO:0042953)
